OS-RC-2
Homo sapiens, Harmonizome dataset Sanger Dependency Map Cancer Cell Line Proteomics

cell line derived from Kidney Carcinoma Tumour (Cell Model Passports, SIDM00239)

Link: https://cellmodelpassports.sanger.ac.uk/passports/SIDM00239
Set type: cell line
Association: gene-cell line associations by differential expression of genes across cell lines
Measurement: protein expression by mass spectrometry

Higher abundance (97):
ADPGK AKR1B1 ANXA4 AP2A1 APOL1 APOL2 ARFGAP3 BET1 BLVRB BRD1 CFAP70 CHMP4B CLN5 COL10A1 CORO1C CPNE1 CPNE8 CRYZ CSRP1 EFHD2 EHD2 EIF6 EPN1 EXOC1 FHL2
FLNA FTH1 GAL3ST1 GCLM GET4 GLS HDAC3 HERC1 HEXIM1 IDE IGFBP3 IL18R1 INPP5D ITM2B KIF1A LACTB2 LENG9 LIMS1 LNPEP LOC105377329 LPCAT1 M6PR MAP2K6 MNX1 MVP
MYH11 MYH9 MYL6 NCOR2 NHERF1 NOA1 NSFL1C OFD1 P4HB PANK2 PEX6 PFKP PHACTR4 PICALM PKM PLCB4 PLOD2 POFUT1 PON2 PPME1 PRMT1 PTER PVR RAB42 RHOB
RNASET2 RSU1 SHMT1 SIRPA SLC2A1 SQSTM1 STAT1 STAU1 SYNPO TMEM209 TMEM230 TMEM9 TPM1 TPM2 TRIOBP TRIP13 VASP VIS1 VPS26A XRN2 YWHAB YWHAH

Lower abundance (98):
AASS, ABHD16A, ACAD10, ADGRL2, AFG3L2, ALDH5A1, ATF7, ATPAF2, BCKDHB, BCL2, BHMT, CATSPER3, CCDC88B, CDCA5, CDH1, CDK18, CENPQ, CEP57, CGGBP1, CHMP1B, CLP1, CMC1, CMTR1, COPS7B, CPSF2,
CTSV, CTTNBP2NL, DDX31, DDX49, DDX59, DHX8, EHMT2, EIF2AK4, ERCC3, F5, FAM168A, FARS2, FBXL18, GK, GPD1L, HNRNPC, ICMT, IK, INA, INTS6, LONP2, MACROD1, MAP2K2, MARK2, MARS2,
MBTD1, ME3, METTL14, MLLT11, MZB1, NID1, NKRF, NOP10, NSMCE1, OARD1, PHYKPL, PLCD3, PM20D2, POLE3, POM121C, PON3, PPIL1, PTK7, RBM22, RBMS3, RHOF, RMND1, RNF5, RNMT, SAFB,
SAP130, SATB2, SDAD1, SDHB, SMCHD1, SPAST, SPINT2, SPOUT1, STK38, STMN3, STRIP2, TAF4, TAF5, TBC1D23, THOC5, TMEM223, TRAPPC2L, TRMT10C, TSR2, UBAP1, UBP1, VRK1, ZFP91
